Organism: Homo sapiens
Source: DIANA-TarBase v9

Targets supported by HITS-CLIP (503):
TOP2B, PCDHA7, HSPA14, TGFBR2, AQP1, IFT74, DDX24, RFX3, PSMD1, FBXL5, GPC1, LMF2, GNG3, TMLHE, PPFIA1, PHC3, SLC39A6, IQGAP1, KALRN, GPM6A, PCDHA9, DENND5B, ZMIZ2, PEX5, FBXW7,
ENSG00000282034, SLC1A3, MAP1B, FH, RAB7A, PIKFYVE, C11orf87, FTL, OGT, SAMHD1, MAST4, DENND4C, UBN2, TNKS2, FOXO3, SPTY2D1, BTBD7, PSD3, RUFY3, LATS1, SDCCAG8, CNDP2, WIPF1, MIDN, MN1,
PPP1R18, PAIP2B, WDR75, GNAS, ENSG00000283765, ATN1, ENO1, MTCL3, ZFY, CYRIA, SCRN3, EGR1, FOS, IP6K1, PCDHA5, SPTAN1, TM2D2, PDCD6IP, PREPL, FAM135A, FEM1B, FOCAD, BMI1, ITCH, TAX1BP3,
SLC25A4, PKP4, CLIP2, SRPK2, LRIG2, RELCH, ENSG00000258790, KCNS1, HIVEP2, FAHD2A, MINDY1, BCL2L1, PCDHAC1, DPH1, CHM, MAPK9, CKB, MYH9, ANKS6, RREB1, SCAMP2, ARPC5, PTPRN2, ENSG00000255330, CTTNBP2NL,
CNR1, RAB3B, ADIPOR2, PARL, RAB5B, ZBTB4, FTO, HSPB1, HSP90B1, CDC25B, GALNT9, SAMM50, PCDHA10, USP5, EML6, ADD2, KPNA6, PPM1E, CPLX2, SCN2A, CLCC1, VCPIP1, MAGI1, SLC1A4, GRIK1,
SLC6A17, ARL4A, ENSG00000290315, MAPK7, PAG1, PKM, MYO1B, RNF20, GRIN2A, LPGAT1, KMT2A, PDIA4, TUBB4B, EDRF1, JAG1, NPY5R, RBMS2, RAP2C, PCDHA1, CUL3, TENM3, EP300, SLC2A8, AAMP, APEX1,
UBR4, SIK1, MTA3, RAB11B, HECW1, IMMT, CNPY4, SLC25A28, BICDL1, TMEM237, WNK1, PPP4R3A, JUND, H2AC6, GLRX, NUDT6, RPA1, NF1, VAMP7, BACH2, QSER1, EMILIN3, STX6, VMP1, USP7,
CEP44, FUS, TRMT13, ZSCAN26, RAN, PSD2, NFYC, CAMSAP1, ENSG00000289027, ARHGAP33, ENSG00000283189, BRWD1, TXNIP, NCAPD2, MCM3AP, PTEN, PHF23, SOX5, DERL2, FGFR2, TMEM129, FLRT2, DSCAM, PYGB, TOMM34,
GOLM1, SF3B1, TCOF1, COQ10B, XIAP, NBEA, ARNT2, DHDDS, PHLDB1, AAK1, C2CD3, PCDHA4, YOD1, SNAP91, NGLY1, MAPRE1, CDC42BPA, KDM4C, MED12L, OTUD3, DPYD, RNF126, PTPN11, RIOX1, BTBD10,
SLC6A1, MACROD2, PRRC2B, YTHDF1, VIM, SDHA, PTPN5, ARIH2, NME1-NME2, MYO1D, SEC61G, LMO4, TOX3, CSRP1, TMEM265, RND2, DNAJC6, ACACA, RPRD1A, DDX1, ADAMTS3, ATXN1, IGBP1, DPP8, COMMD3-BMI1,
XPO1, DCN, GLS2, KCNA4, GLS, HDAC9, PABPC1, ETNK1, NALF1, ATP2A2, RORA, EMC1, ANK2, EPOR, SECISBP2L, PCDHA2, UBR1, SORL1, CREBBP, RASSF3, PNPLA6, NFAT5, PCDHA13, CTIF, SLC25A40,
TRPS1, PDHX, SLC2A13, PTBP2, SH3BP5, YTHDF2, WDR31, CD200, PBXIP1, FUNDC1, MED12, STAM, GAREM1, DLGAP2, SOWAHA, TIMM23B-AGAP6, SYBU, PSME3IP1, UBE2K, SPATS2L, SUPT16H, PKIA, RANBP3, UQCRC1, TBC1D20,
GNB1, PCDHAC2, ICE2, RCAN2, NISCH, ANKAR, CHRM1, TMEM25, PLP1, NPTX1, LASP1, MAPK6, ZBTB41, SERBP1, DST, PCDH8, APLP2, GPR137C, NRN1, MEF2C, CDH5, KLF3, GLOD4, HECTD4, ATP2B2,
CNTNAP2, AK9, TGFBR3, CCDC149, RBM8A, TLN1, HSP90AB1, NCLN, MYO16, SOHLH2, PARP9, RAB8A, HSPA13, EPC2, UBR2, CDK9, USP48, CLSTN3, ZC3H12A, SON, FBLL1, MMRN2, MTF1, VPS13C, HERC4,
ZCCHC2, MCCC1, PIP4K2B, FAIM2, TMOD2, CSF1R, SVBP, CWC22, NME2, NFIX, SPTBN2, ENSG00000276302, CDC14B, DIABLO, SPECC1, GUF1, ELAVL3, SYNE2, CARMIL2, DLG5, MARCKSL1, P2RX5-TAX1BP3, CNNM2, DDX17, GOLIM4,
GSN, PRORP, LOC128125816, HAPLN4, PRKCSH, CIPC, PHF3, CHPF, CCT6A, SSBP3, TNKS, NLE1, SYN1, CUEDC1, CACNA1B, HYCC2, PCDH7, PCDHA12, EFR3B, CHL1, SESN1, ZNF207, SEMA6A, NAPA, MSI2,
CHD6, PRAG1, KPNA3, FDFT1, EIF4G1, MON2, SPCS1, RSBN1L, ERN1, DLG1, SMARCC2, ZBTB20, BROX, ENSG00000289720, CTNND2, TBR1, SLIT1, CAMKK2, UBE2H, TCEAL1, PCM1, UGDH, CPOX, ENSG00000285953, EFR3A,
HNRNPA3, GNL3L, ARHGEF9, YPEL4, CAMTA1, PDE2A, DIP2B, AFF4, RWDD2A, ANKRD28, STXBP5, ENSG00000286001, ARHGAP19-SLIT1, ZC3H7B, PCDHA3, LRRC57, LCLAT1, HSPA4L, ENSG00000285635, SNCB, SBK1, CCDC6, PCDHA6, RAB6A, ENSG00000256861,
NCOA6, RPS24, IARS1, ICAM2, STK39, CALCOCO1, CPEB4, CTDSPL2, DHX57, LDB1, EIF4G3, PCDHA8, MAGED2, PHKG1, RAD23B, FBXO16, CCDC174, MED15, KRIT1, RALA, FBXO11, TMEM135, BCAS1, RORB, CLPTM1,
PHAF1, HDAC4, KAT6A, TRAPPC8, CNTN2, PACSIN2, GSK3B, ARHGAP20, MSMO1, APC, HIPK1, MED28, NFATC2IP, SLC22A17, HSD3B7, PCDHA11, PPM1A, TRIM41, SIAE, CGN, CCDC169-SOHLH2, GRM1, SMC3, SNCA, WAC,
QRICH1, HDGFL3, ACO1

Targets supported by HITS-CLIP, PAR-CLIP (5):
HNRNPAB, MAP4K4, MARCHF9, PCDH9, VLDLR

Targets supported by HITS-CLIP, qCLASH (1):
DDX3X

Targets supported by PAR-CLIP (53):
FXR1, NHP2, ZBTB34, SART3, SNRK, RBBP4, PABPN1, SYNJ1, PDCD10, EIF5B, ALX4, MED13L, KDM5B, NEO1, EIF4A2, LATS2, ABHD3, OSTM1, CEP97, ILDR2, SMAP1, FREM2, DKK3, CCND2, MORC2,
ARMCX2, PLOD2, BCL11A, CNIH1, TFAP2A, SLC25A33, KBTBD8, CFAP276, XPOT, NUDT12, CHST9, DYNC2LI1, TMEM41B, CASP6, NSL1, HNRNPM, EED, ISL1, MEGF11, DBN1, UBE2W, TRIM71, RAD21, KPNB1, TBL1XR1,
SMIM14, MIER3, PLXNA1

Targets supported by PAR-CLIP, qCLASH (1):
UGCG

Targets supported by qCLASH (5):
FMR1 NUFIP2 SLC35F5 SUZ12 ZCCHC14

microRNA: hsa-miR-744-3p
